# Single cell expression cluster 100: Stratified epithelial cells - Barrier functions

Organism: Homo sapiens
Source: Human Protein Atlas

Genes (150):
ABCA12 ABI1 ADGRF4 ALDH3A1 ANXA2 APOBEC3A ARHGEF5 ARL4D ARTN B4GALNT3 BCL10 BCL2L13 BTBD1 BTRC C1orf116 CAST CCND1 CDCP1 CDH1 CDKN2B CELSR1 CLDN1 CLDN16 CLDN4 CLDN7
CLU COL17A1 CPAMD8 CPEB2 CRTAC1 CSRP2 CTSV CYB5R3 DAPL1 DCAKD DENND1B DMRTA2 DNMBP DSC3 DSG1 DSG3 EEA1 ENSG00000251537 ENSG00000289700 EPHA2 EPHB3 ERICH5 EXT1 EZR F11R
F2RL1 FAM110C FAT1 FGFBP1 FMO1 GALNT3 GJB4 GPHA2 GTF2F2 HBEGF HS3ST1 IFNLR1 IKZF2 IL1A IL36G ITGA2 ITPKC KDSR KLF5 KRT12 KRT24 KRT27 KRT3 KRT5 KRTAP4-4
KRTAP4-5 KRTAP4-6 LGALSL LMO7 LOC128125822 LRRC8A MACF1 MAL2 MALL MAP7D1 MBD2 METTL17 MGARP MRPL33 MUC22 NET1 NOS2 NOTCH2NLB NQO1 NR1D1 PAX6 PBDC1 PDP1 PHLDA3 PIP5K1A
PLAU PMAIP1 PPP1R14C PRNP PROM2 PRRG4 PTPN13 RAP2B RGS12 RND3 RNF39 RPAIN S100A4 S100A5 SACK1A SACK1B SDC1 SERPINB5 SLC20A1 SLC35F5 SS18L2 ST14 SYT8 TACSTD2 TGFBI
TKT TMPRSS4 TMTC3 TSC22D2 TUFT1 TXNRD1 UBTD2 ULBP1 ULBP2 ULBP3 UPK1B UPK3BL1 VPS4B WEE1 WNT7B WNT9A ZC3H3 ZDHHC5 ZFP36L1 ZNF217 ZNF561 ZNF593OS ZNF611 ZNF750 ZNF83
